Organism: Mus musculus (genes given as human orthologs)
Source: Harmonizome dataset Allen Brain Atlas Adult Mouse Brain Tissue Gene Expression Profiles
Set type: tissue
Association: gene-tissue associations by differential expression of gene across tissues
Measurement: gene expression by in situ hybridization

High expression (1220):
HUS1, HPSE, STOX2, SCGN, NDNF, RPSA, RAD17, ZEB1, RBM44, ARF5, H2AC4, SEMA3A, ADRA1A, PCDHGA10, SMC3, SYNGR4, SFI1, UBD, HEATR5B, SFMBT1, ZBTB12, TNFAIP8, MYO1G, SOX9, TGM6,
MORN4, CDK13, TAF15, ABT1, GPATCH11, TBX21, ZNF287, YWHAE, IL1RN, JAKMIP2, SLC12A9, PCDHA4, PPP3CC, NUP98, AMIGO1, SERINC5, RUSC1, NRROS, SYNGAP1, PLPPR5, TPH1, KIF2A, ZNF512B, CCDC57, ABR,
B4GALT2, CNRIP1, PHRF1, TOP2B, HNRNPH1, SOX4, ANO6, CAMK1, NAA25, GRAMD2A, TNFRSF19, CACNB3, TAFA3, TNRC6B, UMOD, ADAMTS19, RRAGD, BMP10, PRRC2C, TIAL1, CNPPD1, ZNF469, IFT27, FST, PCDHB8,
FAM171B, SYNPR, AFG2A, CDHR1, CXADR, EOMES, CPNE6, MAN2C1, RAB8A, MALT1, SARNP, PSRC1, CPA6, EYA3, HMGN1, RNF216, ACIN1, RFC2, SOST, SPMIP8, NCAPG2, INTS10, RASA1, RASA3, UBA7,
PSME4, DACT1, TNFRSF8, NFXL1, SMARCD1, PCDHGA9, GALNTL6, RADIL, PLEKHA1, CIC, PTPRO, CIRSR, ZNF704, ZNF799, CAPN6, DCLK2, RASA2, RAB11FIP4, MED26, PCDHA10, SLC12A6, ANKRD42, RMP64, ZFP1, BTAF1,
IRF4, GNG4, METTL2A, SLC9A9, RAP2A, CLVS1, ANKRD6, CSDC2, NFATC2, C11orf96, IGFBP1, KDM6B, ZEB2, SMARCAD1, CNNM4, CEP170, NRIP3, SOX12, HCN3, DMAC1, KCNH5, NMB, HS1BP3, NUP107, GCNT1,
CTBP2, NAV1, ZMIZ2, TTPAL, PPM1J, SEC14L1, FRZB, CNN3, PIWIL2, EVI5, ACTR5, PBX3, PALM3, CACNA1D, HOXC8, ARHGEF11, CARNMT1, GARIN5B, GPRC5B, IGSF3, GAREM1, CPNE4, SIPA1L1, MCL1, PLEKHA5,
FMN2, APC, TMA7, H2BC4, TRIM44, ZNF516, TSLIG3A, PTGR1, DNMT1, HMCN1, CTBS, FILIP1L, BCLAF3, BUB1B, CDS1, INSYN2A, DUSP9, EML5, QKI, MEIS2, LRRC55, UBE2E3, ZBTB43, ITGAV, WDR20,
ZC3H7B, SIM2, ATAD2, ZNF780B, KCNV1, QRFP, GDPD4, NPFFR2, BATF2, KCNB2, SDC3, B9D2, EHMT1, SMYD1, ADAMTSL1, FGD1, SIAH1, GMEB2, TTYH3, DSCAML1, VPS37B, PIK3CB, MED13, CIAO2A, ARID1A,
TAS2R31, MAP3K1, TEX38, GLG1, HTR7, HDDC3, ERAS, WIPI2, PCDHB5, CDK12, CCDC6, TSHZ1, GRB2, KCNK5, GP1BA, PRMT2IP, TNFRSF10A, PEX26, TJP1, CDIN1, OTOP2, DAZ2, SNAI3, TNF, ZNF827,
ABL2, UGT2A1, CD200R1L, CLCN3, PTPRK, ASAP2, GPSM1, ZNF335, CCDC88A, ABHD13, CACNG5, NPTX2, TEX35, PCBP3, RNF169, C2CD5, ZKSCAN5, OTOP1, SMARCE1, KIF26A, LGR6, CXorf66, GRIA2, PROP1, LYPLAL1,
LY6G6C, SLFN12L, BRCC3, PPFIBP1, C5orf46, AJAP1, VSIG2, EZH2, SCAP, MAP3K10, GRM8, IPO13, KANK3, KIF2B, REV1, FAM135A, RBM12B, TBX19, MMS19, SP8, ATP6V1G3, TCF12, RAD51C, CSNK1A1, FAM184A,
HEYL, CNTNAP3, MYOCD, NUP214, FABP6, RGR, LCOR, ANKRD23, DOCK2, ITSN2, HEY2, LAS1L, LRFN3, AKAP8L, CENPE, ADCY8, RAB8B, PCDHA9, ZNRF1, SALL1, COL23A1, SASH1, RBM20, CETN1, CALB2,
CGAS, FASTKD3, CIMIP6, BPIFA2, INPP5J, TXNDC16, TLR2, ATP11C, PITPNM3, MAPKBP1, CELF2, DEUP1, ZNF583, GLI1, NCF4, IST1, TM2D2, LPCAT1, NTRK3, IFFO1, SYMPK, DHX32, SEMA6C, LRRC4C, LEO1,
INTS14, SEC61B, RUNX1T1, C11orf52, BPTF, PPP1R26, GNAI1, PTN, INHBA, ALX3, ADAMTS7, RHPN2, XKR5, KCTD12, KMT2C, RAC2, TSTD2, MS4A13, LRCH4, STX1B, CDKN2A, SCFD2, SYF2, POMT1, ALG10,
URM1, MS4A2, SYT10, SHISA7, PNN, ZNF608, SLC43A3, CIB1, RTL1, ZDHHC24, HSF1, EPC1, TNKS2, INTS6, TUSC2, METAP1D, RNF212, JAK2, NFATC1, MXD3, MXD4, TRIM6, OPCML, LMLN, YPEL4,
BMPR1A, STK40, PRCP, ART1, LTBR, HAT1, GP6, PRP4K, FAM20C, EPO, CPSF4, CLDN4, CIMAP1C, TLNRD1, CD22, TAB1, MPP2, OSTM1, GGA2, RBM15, PTPRN, GHDC, SLC25A53, ZNF3, SRRM4,
SMARCA4, COQ10B, FOS, TADA3, SLFN5, SMG7, CHST14, ZNF32, PROKR2, ENTPD8, VIPR2, DNM1, GLYCTK, SPATA31G1, HADH, ACTL6A, ARFGEF1, UMPS, PCDHGA11, TPR, CAMSAP3, FGF12, MSL1, AZGP1, DPY19L1,
SBF2, MGA, GNRH1, PLEKHH2, LLPH, APOOL, DISP3, FBXL14, SERPINB7, CRMP1, NPAS4, EPHA3, ZSCAN12, SH3TC1, PPIC, CDK2AP2, GAD1, ACSM4, ALX4, ADAMTS5, SCEL, DTWD2, GRIP2, KDM3A, FOXN4,
OOSP2, MGME1, GPR3, ZNF775, POLR2C, ORC4, CARD6, SNTG2, USF2, LIN7C, TCAF1, COX7A1, NPHP1, FAM124A, GNGT1, TNNC1, CACNA1H, CEMIP2, NTN4, CCSAP, UBQLN3, GTF2A1, CD40LG, FURIN, CEACAM19,
TET1, MOB3C, DNM2, OIP5, COL24A1, SH3BP4, SH3BGRL2, LATS1, HDAC9, CEP295, PLCG1, ARGLU1, SLC16A8, CSNK2A1, CACNA1E, SMIM7, RNF133, DGKE, PANX1, ZC3H4, PDLIM7, KAT6A, BMP2K, RIOX1, PHF2,
AKAP13, MACO1, PSCA, OSR2, PRPH, FASTKD2, SPATA46, DCX, LAMA3, DENND5B, TMCO6, LRRC10B, CD300LD, CHD3, ZNF672, P3H2, NR4A1, H1-3, PPP1R37, LHX9, CNTROB, CLCA2, ZP1, RINT1, PPEF1,
DLGAP4, SLC25A19, ROBO2, CASC3, ARNT, IGFBP5, ADGRG1, PLEKHA2, PMPCA, ATXN3, MAMDC2, YIPF1, HHEX, BTG2, LACC1, ABCA12, GRB14, MACROD2, MITF, CHRNA3, TYROBP, EPB41L2, EHHADH, ZBTB40, GCDH,
BBS5, SERTAD4, ZMAT5, USP6NL, DNAL4, IL1RAPL1, GABRA5, PLEKHM3, AGBL5, SELP, C4orf17, SYVN1, GADD45A, ZMYM3, PAX6, ARHGAP33, MARCHF10, PCDHGB4, NR6A1, ZNF445, MEIS3, MAP6D1, LMNB2, ACR, LOC100506944,
RIPOR2, PTGES, KCNU1, SLC37A1, GATA1, AHR, BLOC1S3, CDC42SE1, PAK6, RAPGEFL1, SCAMP2, ACKR2, KCNF1, TSPOAP1, UGGT2, UFL1, ISG20L2, GARRE1, CD37, LRP5, MAGEA11, SLCO5A1, RINL, KCTD2, NUP93,
MTOR, LMCD1, H2AC25, RFX1, PIP4K2C, SLC26A5, ZDHHC19, FCRLA, USP51, JUP, ACVR2B, POLD3, BMP2, DMRTA1, EXTL1, DDX6, CHIC2, STXBP4, EID2B, OGA, NEUROD2, OSBP, LYST, PLEK, UBE2E2,
ATP4B, TRDN, ZFP36L1, RSPH6A, NME7, SOX30, MEF2D, TSC2, FBXL7, EFCAB5, ADGRB1, ACVR1, HACD2, INCENP, CNIH4, CDC42EP3, LRRC63, UBALD2, MYBPHL, KY, CACNA2D1, PDLIM5, SLC2A12, C1orf56, ITGA1,
BCL11A, SERPINA5, C1orf53, IL20RB, TOR2A, ADAM33, TRAT1, DPP4, TMEM253, STXBP3, OPA3, VAMP5, AIP, NUP85, ALG8, CD300C, HOXA5, UHRF2, SNW1, ZNF205, HECTD4, CCDC12, DDX20, IL36B, NUMB,
PHF6, SP3, GRIN1, BRD2, RB1, NOTCH2, PPP4R2, PROK2, RASA4, E2F7, OSER1, CYP8B1, C3orf18, NANOG, GNAI3, DGLUCY, DRC7, TBC1D21, PUSL1, HDAC5, C11orf58, DLGAP2, TMEM181, CDCA8, ABCD3,
STX6, ISLR, LYPD5, AQR, NEIL1, TBX2, TMEM91, DNAH11, DNMT3L, STARD8, MYF6, ASTE1, PKN2, SELENBP1, TAF7L, PLIN1, ZBTB44, IFT140, RNF41, PRMT6, SEBOX, GID4, NET1, DCAKD, GPR50,
UNK, MARK3, LPAR6, MRGPRG, POLB, SAG, IQCC, CDCA2, TMEM107, H2BC17, GLDC, ZNF266, SLC22A25, BARD1, PACSIN2, CLIC1, TP73, PCDHA6, PIAS2, C1orf159, TBCE, INSM1, ANKLE2, FNDC7, SIAH2,
ARFGAP1, KLHL7, SORCS3, ANKRD1, KIRREL3, APOLD1, TAFA2, KCNK4, TNIP3, FLRT1, CARMIL1, WDFY1, ARMCX2, PI16, DLX1, NBEAL2, NOL4L, POU3F4, TGIF2, PHF3, SLC22A16, SHLD1, SENP1, SPATA16, SLX9,
SCUBE2, CAPG, LCA5, HOXB3, LGR5, CERS4, ARX, CD300A, SCGB3A2, DESI1, SCUBE1, TNPO1, C8A, PCDHGA5, SIRPB1, SP2, CHST15, CABP2, PTP4A1, HOXB9, CLN6, RTBDN, ZDHHC18, PLSCR4, PHC2,
INO80, CASK, LRRC30, RPTOR, IL6, IMP4, RAB32, DMRTC2, KLHL3, PRR16, YBX1, MCMDC2, RHOBTB3, ZNF202, PHIP, BPIFB6, CAMK2B, A3GALT2, BEND7, CCDC17, SNX7, JPH2, LRP2, FGF4, ENDOV,
SSPN, ZBTB37, KRT75, RPS2, RNF24, RC3H1, RAB44, RBM3, FERD3L, SRSF2, CES5A, FER1L5, INPPL1, PCDHGA4, MED9, KRTDAP, DHX9, LCN6, ASIC1, KCND1, SLC30A10, ORAI1, TRAPPC3L, SLC22A3, DRC5,
WIZ, CHST11, LYSET, PPP1R3C, YES1, FREM2, UBAP2, SMIM8, LHFPL3, RNF7, ATP2B3, CYP20A1, GOLGA7B, UBE2D3, OR2V2, DLX2, POLR3D, KCTD14, PRDM4, CHAC1, AIPL1, EVI2B, SYT17, ZNF710, CREB1,
SNAPC2, PCDHGA8, DUS3L, FFAR4, MGMT, FAM219B, SAFB2, NFAT5, ZWILCH, NOCT, PCDHGA1, NAALADL1, TMEM231, SOX6, BCL2L13, PRCC, AIG1, ATXN7L1, GRIK3, APEX2, MED13L, CDKN1A, IKZF4, SPRED3, GDPD5,
PAX2, ERBB4, MRPL41, VPS9D1, ATP12A, ARHGAP31, RAB3B, TRMT1L, ZC3H12A, C1QTNF4, FYB1, ATN1, TOB2, CIRBP, FBXO4, HMGCL, ERICH1, TCHP, XRCC3, DLG2, TEPSIN, ZNF503, TATDN1, DOCK5, STAT5B,
PGAP3, DPPA2, XPO5, FPR2, PELP1, ZMYND10, RAP1B, RLF, NECTIN1, HNRNPH3, CTDSP1, ZNF778, TOMM40L, ARG1, ISOC1, PTPRZ1, CATSPER1, LHFPL6, PAX1, POGK, NUBPL, WDR19, MFGE8, HNRNPL, KCNK9,
HOXA10, ZNF780A, OR10V1, PATL1, SYBU, ITGA6, DSC1, ZNF276, TKTL1, HFM1, CNTLN, ZNF664, CHERP, AHDC1, OCLN, PIM1, SHC1, BAMBI, SELENOO, SLC27A1, WDR48, MAZ, JDP2, PADI1, MAST3,
LRCH2, KRT36, CAMSAP2, DVL3, SARM1, PDE4DIP, DOT1L, CCNT2, HOXB5, TCF23, KIAA0513, PPM1E, ACAD10, PCLO, INAVA, CALML5, TRARG1, ATXN7L2, CDCP1, MNT, PPFIA1, PCGF3, RHOBTB2, CEP89, TIMM44,
STXBP6, A4GNT, C2orf81, MAB21L4, PLCE1, ITGB8, BYSL, MYLK4, TMEM71, DUOXA2, MMD2, BBS1, CNOT11, CYP21A2, PRKG1, TMEM151A, CBLL1, CHD5, RELN, AGBL2, CHD4, CACNA1C, GLOD4, RPL7L1, GPR61,
BARHL2, C17orf75, GATC, SREBF1, TENT4B, FBXO7, ZFP36L2, UBE2K, DGKD, ZDHHC17, IGLON5, CEP85, OR10P1, EIF2AK4, STK38L, SULT1B1, CBY1, TIPE1, ASB12, TCFL5, BTG1, ABCG1, KCND3, OR2T6, EIF4A1,
EGR2, MARS1, EIF3E, FLVCR2, NOL4, RAB33A, TCOF1, PLP2, RAD23B, PURG, MSX2, TEX46, EEPD1, MSL2, ZFP37, UBE2E1, PSORS1C2, CD14, ELFN1, SEMA3G, SLC9A2, PLCB2, STK11IP, CACNG7, RNASEL,
MAPKAPK3, PFKP, PCDHA11, DCLRE1C, PPP2R3A, TMEM243, CYP1A2, THSD7B, SNRNP40, RBM10, GPRIN1, EFNA4, USP43, LARP7, GDF10, KCTD13, MAN1A2, ERVFRD-1, C16orf46, IRF2BPL, DLGAP3, PNISR, DAPP1, SLC12A1, RHOQ,
NXPE4, HOMER2, CCDC174, CACNG2, OR1L8, CTCF, SIK2, MAB21L3, H2AC15, METTL27, ZNF292, CCNA1, CNTN6, CPSF1, KCNK7, CR2, FOSB, DUSP14, NR1I2, SPEM2, ANKAR, WASF1, BRPF3, AFF1, DHX40,
MBIP, NHERF1, DTX3, ANKRD34C, CACNA2D4, POFUT3, CDO1, NSD2, ATP23, LCAT, NWD1, CD164, NPY, KDM5C, ADARB2, KIF11, GRM2, ZC4H2, ZNF800, LIN54, STKLD1, CFAP69, UBE2D1, CRX, DIO3,
DUSP23, GSDMA, CASP3, AMT, AADACL4, SLC5A8, KCNA4, KCNJ3, ATF1, CXCR3, LRRC7, PER1, EHD2, TUBGCP2, ECD, TRPM5, CASP2, PPP1R16B, TBC1D22B, TMEM39B, EDNRB, SLC22A1, MBD4, HTRA1, CCDC73,
ELFN2, CHST4, AP3S1, HNRNPR, SEC22A, TMEM234, CLCF1, NPVF, RIPK2, SFTPA1, PPIL4, PLAU, KCNN3, PCDHGA12, FAT3, MAPK3, ACTL7A, SAXO1, EGLN3, RASL11B

Low expression (389):
JUND, PUM3, RGS14, DBP, NFKBIE, STMN3, ZNF263, ERP44, SPINT1, OR4D5, IRF9, MRPS35, CSTA, TRIM42, HAX1, KIF15, PPP1R3A, MYO1C, FSTL1, VMO1, AAMDC, SDK1, KCNE2, HGSNAT, GBP2,
LOC100130301, DCTD, MFSD6, SLC11A2, MROH9, MED4, DNALI1, DPYSL4, ABHD15, ANKMY2, REEP5, REC8, GAS1, MPND, HNF1B, PDLIM2, PRKCZ, SURF6, GNB2, MAFK, UNC45B, ATG4B, CYP26B1, SPTA1, GPR137,
SLC4A2, GSS, FOXB1, FOXL1, NAT8, STX18, MLXIPL, ELMOD3, PNPLA2, RNF115, TAAR5, KANK2, SPINK5, FGFR4, CTPS1, MIF, SLC43A1, HINFP, NR3C1, E2F6, TAT, GNPAT, SLC29A1, PLLP, GOSR1,
ATP5MC3, SMARCA2, DSG2, KLC2, ASPG, ACSM3, HSPB7, YWHAZ, CTSW, MED31, IL33, PIR, ATP5IF1, ASB6, MRAP2, SEPTIN10, SLC35B2, RHOD, OR7C2, TMEM219, PAM16, EPHB4, CMTM4, HAUS8, CCDC63,
RPUSD4, TAAR9, PYCR3, CACNA2D3, POMC, ACKR4, FGL1, VPREB3, ZFYVE19, ANKRD24, NDN, TRAF7, STMN4, HMX3, DNAI7, YWHAB, OR52H1, CMBL, NUP43, NIT2, EEF2, CLCA1, TMEM255B, PSMD4, ZNF565,
WNT1, ATP5PO, ADAMTS3, ETS1, PDILT, PDCL3, ORC3, AURKA, C6orf141, LMBR1L, RYK, HPN, TMEM50B, ARHGAP17, NDUFS8, DIPK1A, MCRIP2, ANAPC4, SCNN1G, ELK1, TRAF2, HSD11B1, APMAP, ADAMTS2, ZNF593,
PLG, NDUFV2, USH2A, SMC1B, C19orf47, ANXA9, BLOC1S1, MGARP, RAB3IL1, SLC71A1, GLB1L2, FMO5, TAF13, SLC2A5, CRAT, MED27, HEMK2, PVALB, STC2, ACSM2A, AK8, SLCO4A1, CFAP298, FAU, NUTF2,
ENTREP1, MRPS31, TIMM8B, FAM199X, EPHB2, PLAAT3, CD1D, HCRTR1, FBLN1, ATAD2B, YIPF3, CCN5, MDK, EIF4A3, ACSL1, HOXD9, KCNMB3, AXIN1, ABHD14B, NUDT21, PDK3, ENTPD6, MAPK10, SLC36A4, EVA1B,
KCTD5, ETFA, TEKT5, UTP6, GNAS, CREB3L1, YWHAQ, GGN, SRPRA, FCGBP, VWA1, RXRB, FZR1, ACTR2, RAP2C, TRIM28, ACKR3, STRC, EMCN, FNTA, RAMP3, TMEM186, CYP4F8, GNG13, ID3,
GPR108, DUS1L, ALKBH3, CARD9, PTPMT1, HAPLN4, TMEFF1, MAPK9, MMP27, KATNBL1, HOXC11, IL33R, MRPL35, NR1D1, SNX12, ZNF384, ZNF346, IMPG1, WASHC1, ENDOD1, RHBDD1, LAT, CIAO1, IL4R, RABL2A,
RMC1, TSC22D4, GOT1, FZD4, PAFAH1B1, HMOX2, PLIN5, RIPPLY3, CA9, UBE2V1, TSC22D1, OLFML2B, LETMD1, YWHAH, RPS7, PCBD2, RPP40, SLC16A14, PADI6, CHD2, EI24, RRP12, ELMOD1, CNR1, BAX,
PICALM, LRPPRC, ENTPD3, PRPF8, ASGR1, TNFRSF12A, LYNX1, IER3, STARD10, NT5M, SLC35H1, IKZF1, PNPO, RPL26, HGD, CYP26A1, DNAJB12, NKIRAS2, NTF3, PGM2L1, MARK4, FLYWCH2, AADAC, FAM149A, CD300LF,
NOP53, MKI67, MSGN1, NDUFC2, CHRNB2, KCNV2, TEKT4, ONECUT1, MICB, HEPACAM, HCAR1, FGF5, IFI44L, HECTD2, MAGEE1, NR1I3, PGPEP1L, PPM1G, SLBP, ADRA2C, DGKQ, CDC25A, LDLR, RAP1GAP, CREB3L3,
PHOSPHO2, BET1L, DCTN2, CAAP1, VDR, R3HDML, PLSCR3, TSLIG3C, USP48, SLA, INSL5, CARD19, BLMH, SYNGR3, COL15A1, KCNMB2, VPS18, OTX2, ST8SIA4, TELO2, ADCY9, HOXA9, SSR1, KCTD10, CCDC136,
SST, TM2D3, LIPK, MORC3, COX7A2L, ABCA3, RPS25, MRPS18B, FAM162A, MTRES1, IFNG, DAP3, SFT2D2, MKLN1, CPT1C, MYO5A, RPL13A, HDAC8, ZNRD2, POLR2M, ATL3, ZNRF4, EVPL, PRORP, TEX30,
POGLUT1, FSHB, ZNF521, IRX1, ST14, PRPF3, GTF2B, RELA, MIB2, TBC1D7, MRPL20, SEC11C, EIF4G3, LHX1

Set: AOB, glomerular layer
